Disease: Bilateral generalized polymicrogyria
Species: Homo sapiens
Database: Orphanet rare diseases and associated genes
Identifier: ORPHA:208447
Parent terms: is a Bilateral polymicrogyria

Associated genes (1):
- GRIN1 (glutamate ionotropic receptor NMDA type subunit 1): disease-causing germline mutation(s), PMID:29365063
